abnormal neurohypophysis morphology
Mus musculus, Mouse Genome Informatics, Mammalian Phenotype annotations of single-gene genotypes

any structural anomaly of the posterior part of the pituitary gland that secretes hormones involved in blood pressure regulation such as oxytocin and antidiuretic hormone

Identifier: MP:0004164
Synonyms: abnormal infundibular process morphology; abnormal neural lobe of pituitary gland morphology; abnormal neural lobe of pituitary morphology; abnormal neurophysis morphology; abnormal posterior lobe of pituitary gland morphology; abnormal posterior lobe of pituitary morphology
Parent terms: is a abnormal pituitary gland morphology; is a abnormal secretory circumventricular organ morphology
Child terms with annotated genes: abnormal neurohypophysis median eminence morphology (3); abnormal pituitary infundibular stalk morphology (4); abnormal neurohypophysis development (2); abnormal pituicyte morphology (3); absent neurohypophysis (1)

Genes whose perturbation gives this phenotype (9):
- Arnt2 (aryl hydrocarbon receptor nuclear translocator 2): Arnt2<tm1Yfk>/Arnt2<tm1Yfk> PMID:11318878
- B9d2 (B9 protein domain 2): B9d2<tm1a(EUCOMM)Wtsi>/B9d2<tm1a(EUCOMM)Wtsi>
- Chtop (chromatin target of PRMT1): Chtop<tm1a(EUCOMM)Wtsi>/Chtop<tm1a(EUCOMM)Wtsi>
- Otp (orthopedia homeobox): Otp<tm1Tlu>/Otp<tm1Tlu> PMID:11071765
- Pou3f2 (POU domain, class 3, transcription factor 2): Pou3f2<tm1Rsd>/Pou3f2<tm1Rsd> PMID:8543156; Pou3f2<tm1Tno>/Pou3f2<tm1Tno> PMID:8543155
- Prop1 (paired like homeodomain factor 1): Prop1<tm1Sac>/Prop1<tm1Sac> PMID:15459176
- Psph (phosphoserine phosphatase): Psph<tm1a(EUCOMM)Hmgu>/Psph<tm1a(EUCOMM)Hmgu>
- Smg9 (SMG9 nonsense mediated mRNA decay factor): Smg9<tm1b(EUCOMM)Wtsi>/Smg9<tm1b(EUCOMM)Wtsi>
- Tcf7l2 (transcription factor 7 like 2, T cell specific, HMG box): Tcf7l2<tm1a(EUCOMM)Wtsi>/Tcf7l2<tm1a(EUCOMM)Wtsi>

Further genes annotated to more specific terms (9):
Fgf10, Smpd3, Sox3, Sim1, Nog, Wdr11, Chd7, Nkx2-1, Hesx1
